microRNA set: stereocilium bundle (GO:0032421)
Species: Mus musculus
Database: miEAA, GO Annotations indirect mature

microRNAs (23):
mmu-miR-1251-5p, mmu-miR-182-5p, mmu-miR-1933-3p, mmu-miR-1947-5p, mmu-miR-199a-3p, mmu-miR-199a-5p, mmu-miR-19b-3p, mmu-miR-223-3p, mmu-miR-26a-5p, mmu-miR-344f-3p, mmu-miR-3473d, mmu-miR-377-3p, mmu-miR-384-3p, mmu-miR-466f-3p, mmu-miR-466q, mmu-miR-467f, mmu-miR-541-5p, mmu-miR-669c-3p, mmu-miR-674-5p, mmu-miR-6902-3p, mmu-miR-6908-3p, mmu-miR-692, mmu-miR-96-5p
